Organism: Homo sapiens
Source: miEAA, miRTarBase mature

microRNAs (4):
hsa-miR-3938 hsa-miR-6826-3p hsa-miR-497-3p hsa-miR-5692a

microRNA set: NETO1
